Organism: Homo sapiens
Source: miEAA, NPInter mature

microRNAs (18):
hsa-miR-16-1-3p, hsa-miR-324-3p, hsa-miR-296-3p, hsa-miR-4322, hsa-miR-608, hsa-miR-194-3p, hsa-miR-331-3p, hsa-miR-23a-3p, hsa-miR-92a-2-5p, hsa-miR-4296, hsa-miR-185-3p, hsa-miR-744-3p, hsa-miR-661, hsa-miR-4265, hsa-miR-142-3p, hsa-miR-3151-5p, hsa-miR-3176, hsa-miR-297

microRNA set: GNB2
